# glutathione gamma-glutamate hydrolase

Organism: Schizosaccharomyces pombe
Source: Gene Ontology annotations
Aspect: molecular function
Evidence codes: EXP inferred from experiment; IBA biological aspect of ancestor; IEA electronic annotation

Catalysis of the reaction: glutathione + H2O = L-cysteinylglycine + L-glutamate.

Genes annotated directly (2):
- ggt2 (gamma-glutamyltranspeptidase Ggt2): enables, EXP (part of glutathione catabolic process) PMID:15920625; IEA; IBA
- ggt1 (gamma-glutamyltranspeptidase Ggt1): enables, EXP (part of glutathione catabolic process) PMID:15052323; IEA; IBA

Identifier: GO:0036374
Synonyms: glutathione hydrolase activity
Parent terms: is a omega peptidase activity; is a threonine-type peptidase activity
